# intestine (part 9 of 9)

Organism: Caenorhabditis elegans
Source: WormBase anatomy annotations
Further genes annotated only to more specific terms: 619

A chain of very large cuboidal cells forming a wide central lumen in which food arrives from the posterior pharynx, is digested, and from which waste products proceed to the rectum.  Intestinal rings form in groups of two and four cells surrounding the common lumen; thus the epithelium is only one cell deep at any point, with neighboring cells firmly secured to their neighbors by apical adherens junctions.  These cells have very large nuclei and many large vacuoles, yolk granules, and other inclusions; the latter increase in number and electron density as the animal ages.

Genes expressed here: enriched, WBPaper00037950; WBPaper00049334; WBPaper00051039 (36):
B0302.5, C29F7.1, C53C11.2, clec-169, clec-56, clec-57, drd-50, F01D5.2, F10A3.17, F17B5.8, F25B4.8, F46G10.4, fbxa-6, K04A8.1, K11H12.11, K12B6.9, M28.10, mrp-3, nspg-12, nspg-8, oac-20, ptr-24, T21C9.6, ttr-37, ttr-44,
ttr-48, ugt-17, ugt-21, W02G9.4, Y32F6A.5, Y73B6BL.31, zig-9, ZK1240.2, ZK287.9, ZK673.1, ZK896.4

Genes expressed here: enriched, WBPaper00037950; WBPaper00046338; WBPaper00051039 (4):
ets-9, nhr-106, nhr-16, nhr-92

Genes expressed here: enriched, WBPaper00037950; WBPaper00046338 (4):
- ntl-2.2 (NOT2/NOT3/NOT5 C-terminal domain-containing protein)
- nhr-99 (Nuclear Hormone Receptor family)
- C30G4.4 (TSC22 domain family protein 1;TSC22 domain family protein 1-like;TSC22 domain family protein 3)
- nhr-110 (NR LBD domain-containing protein;Nuclear receptor domain-containing protein)

Genes expressed here: enriched, WBPaper00037950; WBPaper00065841 (11):
asp-8, C07E3.3, clec-210, exc-14, F14F3.5, F21C10.11, fbxa-156, T26H5.9, txt-4, Y54G2A.45, Y71G12B.2

Genes expressed here: enriched, WBPaper00037950; WBPaper00049334 (16):
C02E7.6 C54C6.7 clec-17 cror-2 E02H9.4 F10C1.9 F14H3.12 F49F1.7 fbxa-54 fbxa-79 irg-6 K05B2.4 R05D7.7 R09H10.7 Y41C4A.8 ZK1290.14

Genes expressed here: enriched, WBPaper00037950; WBPaper00049334; WBPaper00050990 (11):
Y38C1AA.6, fbxa-32, strt-10, T04C12.1, clec-72, clec-42, clec-28, frpr-11, pals-16, T16G1.4, F22G12.8

Genes expressed here: enriched, WBPaper00037950; WBPaper00040985; WBPaper00050990 (6):
- C41H7.2 (AT-rich interactive domain-containing protein 2;STI1 domain-containing protein)
- C52E2.4 (DUF38 domain-containing protein)
- F48G7.8 (ShKT domain-containing protein)
- F55G1.15 (Otopetrin-2)
- F57B1.6 (CASP-like protein;Serpentine Receptor, class T)
- R07A4.2 (uncharacterized protein)

Genes expressed here: enriched, WBPaper00037950; WBPaper00050990; WBPaper00065841 (4):
K10G4.3, tag-343, Y69A2AL.2, Y75B8A.28

Genes expressed here: enriched, WBPaper00040985 (208):
aat-5, abhd-3.1, acl-11, adt-2, alg-3, art-1, B0024.15, B0353.1, bath-23, bre-3, C02D5.2, C06B8.7, C06E2.5, C09F12.2, C15F1.5, C18B12.4, C18D4.6, C26D10.6, C31H5.5, C41G7.7, C46C2.2, C49F5.6, C50F4.6, calu-2, clc-9,
clec-89, cls-1, cutl-20, cutl-27, cyp-33C8, D1069.3, ddx-15, dhhc-9, dop-2, doxa-1, dpy-23, dpy-27, E01G4.5, egal-1, egl-1, egl-46, emre-1, epic-1, ergi-3, F02E9.7, F08G12.3, F10D7.5, F13B12.6, F14D7.1, F20C5.11,
F26B1.5, F28C1.3, F28C10.3, F31A3.5, F31E9.6, F32H5.3, F35A5.8, F35G2.1, F46C5.1, F47E1.2, F47H4.2, F53A3.1, F55H12.2, F56A8.4, F57B1.5, F57G12.1, F58B3.6, fbxl-5, frm-7, gbb-1, glb-32, gly-18, gly-7, gmeb-1, gmpr-1,
gnrr-6, H05C05.3, H18N23.2, hbl-1, hda-4, his-62, hse-5, hst-1, igcm-4, ivd-1, K02A2.5, K04B12.2, K10B4.3, kel-1, lelo-4, let-19, lin-17, lmd-2, lnp-1, lrpr-1, lsd-1, M01B12.4, M05D6.5, M117.1, M117.4,
mab-10, maf-1, malt-1, meg-2, mfsc-1, nhr-172, nhr-19, nhr-234, nhr-48, noca-2, npax-2, nra-3, nspe-3, nssp-83, odr-4, pab-2, pat-6, pdhb-1, phkg-1, pitr-2, plpr-1, pnk-1, prk-2, ptc-1, R05H11.2,
R08E3.3, R107.5, R166.3, rei-2, rga-8, rgl-1, rgs-2, rgs-7, rnf-113, saeg-1, sax-3, scl-6, sdn-1, sec-11, sek-3, set-20, sft-1, sgca-1, siss-1, slcr-46.2, smex-2, sms-1, snx-13, spl-2, sqv-1,
srbc-50, srg-60, srsx-8, ssp-31, str-146, str-228, str-28, suco-1, swan-1, sym-2, T04F8.2, T07F12.2, T10D4.6, T11G6.4, T14B1.1, T14G11.1, T20F7.3, T24H7.9, T28F4.1, tbc-17, tbx-2, tsct-2, ttx-3, twk-13, twk-4,
unc-104, unc-58, unc-69, VZK822L.2, W02C12.2, W03G1.5, W04G5.3, W06F12.2, W09G3.6, Y15E3A.5, Y18D10A.23, Y22D7AL.10, Y22D7AL.3, Y34B4A.10, Y39A1A.21, Y39B6A.31, Y42H9AR.5, Y43D4A.6, Y44A6D.3, Y48E1B.8, Y57A10A.24, Y57G11A.4, Y64H9A.1, Y67A10A.7, Y71G12B.18,
Y75B8A.10, Y92H12A.2, Y97E10C.1, ZC190.4, ZC449.5, zfh-2, ZK688.5, zyg-11

Genes expressed here: enriched, WBPaper00040985; WBPaper00051039 (23):
hrpa-2, ZK355.2, egl-21, cyp-33C9, tig-3, oac-59, acn-1, C03A3.2, pitr-5, nadk-1, abt-2, tmem-184, K05F1.10, Y34B4A.4, F17C11.11, egl-13, C44B11.6, pcp-2, F13H8.11, mans-2, unc-23, F32B5.6, men-1

Genes expressed here: enriched, WBPaper00040985; WBPaper00050990; WBPaper00051039 (6):
- B0252.1 (Protein kinase domain-containing protein)
- acy-3 (adenylate cyclase)
- slc-17.4 (Major facilitator superfamily (MFS) profile domain-containing protein)
- K10D11.5 (CUB-like domain-containing protein)
- cest-27 (Carboxylic ester hydrolase)
- K02E10.6 (CX domain-containing protein)

Genes expressed here: enriched, WBPaper00040985; WBPaper00050990 (30):
amx-1, blos-8, bre-5, C39F7.5, cutl-15, F17E5.2, F26E4.7, F45D3.2, F54H5.14, F55G1.7, gadr-6, gex-3, gtnt-2, hyls-1, josd-1, R10D12.8, T13C5.6, T14F9.2, T19H5.6, T22C1.11, T22F7.1, tbck-1, tcl-2, trpa-2, tsen-2,
ver-3, W03A5.1, Y37E11B.6, ZK792.7, ztf-2

Genes expressed here: enriched, WBPaper00040985; WBPaper00049334; WBPaper00051039 (4):
C50A2.3, folt-2, K06A4.7, T24C2.5

Genes expressed here: enriched, WBPaper00046338 (55):
nhr-204, nfx-1, T22C8.3, nhr-211, elt-6, R151.8, D2030.7, ztf-13, nhr-18, nhr-40, F58G1.2, fkh-8, sem-2, ztf-26, nhr-104, ceh-100, nhr-129, nhr-105, lin-35, znf-598, fozi-1, lin-61, nhr-103, C02F12.5, dhhc-7,
vep-1, Y82E9BR.17, rcor-1, ztf-27, cdc-5L, nhr-134, cdk-9, nhr-95, K11D2.4, nhr-209, Y105C5A.15, nhr-5, nhr-98, Y53G8AR.9, athp-2, nhr-122, W04D2.4, lsl-1, efl-1, kcmf-1, pole-4, zgpa-1, nhr-83, W02D7.6, taf-4,
nhr-3, spr-1, nhr-32, madf-9, F23B12.7

Genes expressed here: enriched, WBPaper00046338; WBPaper00049334 (4):
mec-3 nhr-184 nhr-58 W04B5.2

Genes expressed here: enriched, WBPaper00046338; WBPaper00050990 (29):
ccch-5, ceh-74, F10E7.11, F16B12.6, F21A9.2, F27D4.6, F52B5.7, K04C1.3, nhr-128, nhr-143, nhr-163, nhr-168, nhr-173, nhr-194, nhr-195, nhr-225, nhr-256, nhr-59, nhr-70, nhr-78, nhr-86, nhr-94, taf-5, tra-4, unc-4,
unc-42, Y37F4.6, Y5F2A.4, zip-11

Genes expressed here: enriched, WBPaper00049334 (155):
aat-7, abu-1, abu-8, agmo-1, aqp-5, asns-1, atf-8, B0205.4, B0244.15, B0280.7, C02E7.7, C06B3.7, C06E7.88, C07A9.5, C09B8.4, C15B12.8, C18D4.8, C18H7.1, C26B2.8, C30G12.4, C35A5.11, C46H11.7, C48B4.3, C50F7.5, cest-28,
clec-159, clec-22, clec-27, clec-43, col-104, col-109, col-117, col-125, col-128, col-151, col-154, col-157, col-167, col-168, col-182, col-3, col-46, col-54, col-58, col-65, col-73, col-97, cut-2, cyp-35A1, cyp-35A4,
D2092.8, daao-1, dbd-13, dbd-18, dbd-20, dpy-13, dpy-2, dpy-3, dpy-4, dpy-5, dpy-7, dpy-8, dpy-9, dyf-4, E02C12.10, F07C4.6, F13C5.5, F14F9.4, F15B9.8, F15H10.8, F17B5.6, F19G12.4, F19G12.8, F20B10.3, F23G4.1,
F26F12.4, F30H5.3, F31D4.5, F43C1.7, F47B8.10, F54E4.2, F59B10.3, fbxa-29, glf-1, grd-6, grl-16, gtnt-54, gtnt-58, hot-3, idpc-2, idpc-3, idpc-6, idpc-7, ifas-3, irg-2, itm-2, K01D12.9, K01F9.2, K05F1.1, K07H8.7,
K08C9.7, K09F6.11, lgc-21, lpr-5, lpr-6, lron-2, lys-10, nssp-2, nssp-78, oac-22, oac-57, oac-58, osm-12, phat-2, phat-3, phat-4, phat-5, pqn-71, ptr-4, R02D5.7, R02E4.3, R12E2.14, R12E2.7, rab-37, ram-2,
rocf-1, scl-14, srd-64, srf-5, srx-125, T03G6.1, T06A4.1, T16G1.5, T20F5.4, T22C8.6, T25E4.1, T25G12.13, T26C5.2, tag-293, tag-297, thn-1, ugt-10, vmo-1, wrt-1, Y102A11A.5, Y116F11A.6, Y40H7A.11, Y41C4A.12, Y47D7A.13, Y54G11A.4,
Y71G12B.32, ZK180.5, ZK218.1, ZK616.1, ZK675.4

Genes expressed here: enriched, WBPaper00049334; WBPaper00050990; WBPaper00051039 (23):
C31C9.6 cest-1.2 ctsa-4.2 cyp-33E3 dhs-26 F13B12.3 F35C11.4 F46C3.2 fpn-1.2 hrg-11.4 hzl-1 K12B6.11 mfsd-8.2 nhr-202 spp-25 ugt-31 ugt-43 W03D8.8 xbx-4 Y22D7AR.2 Y38H6C.21 ZK1240.9 ZK228.4

Genes expressed here: enriched, WBPaper00049334; WBPaper00051039 (24):
acd-5, btb-21, cest-9.1, clec-173, cyp-13A6, E02H4.7, F22F7.8, F22H10.6, fbxa-176, fbxa-55, hum-8, K09F6.4, M04C9.4, math-26, oac-32, oac-53, srx-58, T05E12.3, T25G12.6, trpl-2, ttr-23, ttr-35, ttr-36, ugt-19

Genes expressed here: enriched, WBPaper00049334; WBPaper00051039; WBPaper00065841 (5):
- cyp-25A1 (Cytochrome P450)
- W02D7.4 (aralkylamine N-acetyltransferase)
- Y40H7A.10 (Cathepsin L-like proteinase)
- spp-17 (Saposin B-type domain-containing protein)
- F39E9.1 (pseudo)

Genes expressed here: enriched, WBPaper00049334; WBPaper00050990 (13):
B0462.5 clec-25 clec-3 cyp-13A5 F35E12.10 F42G4.6 F43C11.8 F52G2.3 F52H2.3 fbxa-5 idpb-4 Y40H7A.9 ZK896.1

Genes expressed here: enriched, WBPaper00050990 (745):
metl-18, Y38C1AA.19, ZK418.6, Y32G9A.2, pipp-4P, jmjd-4, Y97E10AR.1, syp-3, fbxa-128, npr-24, fbxa-95, pik-1, Y113G7A.13, thum-3, npp-2, nhr-286, pals-36, arrd-18, F54C8.6, F59F5.4, ncs-6, nssp-30, F49H12.7, C56G3.2, H01M10.2,
fbxa-174, fbxa-2, C53D6.6, F20D6.8, ssp-28, C26D10.4, C36A4.11, mksr-2, T25D3.4, got-2.1, Y54G2A.37, T11B7.1, rtcb-1, syx-17, F26E4.5, scl-13, T07F10.3, F48C5.2, F26F2.7, lir-2, dpy-19, spig-20, C16C4.18, Y54G2A.10, T23F11.4,
arrd-10, R04A9.9, amn-1, clec-227, Y54G2A.28, F53H2.1, clec-147, K09C4.4, K10B3.5, tiar-2, C41H7.9, K06B9.6, fbxc-47, F21C10.13, clec-76, sec-8, C03H5.4, R04F11.5, cdc-25.1, bath-28, B0403.6, K12H6.2, C31H2.3, T27A3.8, Y75B8A.23,
F46C5.9, F52E10.4, plpp-1.3, hars-1, nhr-201, srz-100, ZK1010.10, Y119C1B.3, C31E10.6, Y47H10A.3, C40H1.2, C38D9.2, Y43F8B.15, hrde-4, best-9, bpl-1, gtr-1, D1054.1, nhr-263, K08F4.3, fbxa-76, AC8.12, spp-29, dyf-6, pigt-1,
B0303.14, nhr-135, swsn-3, K08B5.2, mau-2, Y46G5A.34, rad-54.L, ccz-1, B0001.8, F07C6.3, elt-1, Y67H2A.7, R02D5.10, F46A8.11, ceh-58, R11E3.2, Y73B3A.20, pals-38, C09H10.4, C03C11.1, ZK262.20, mog-7, C16C8.4, F09A5.3, T28A11.16,
F20G2.1, T05A7.3, aph-2, unc-63, vab-2, Y37D8A.3, ech-2, irk-3, fbxa-7, immp-2, K04G2.4, ets-7, sor-3, twk-29, ZK686.2, kcnl-4, Y32B12B.4, tut-2, W07E6.5, scl-12, F22B7.1, sel-12, T11F9.21, emc-6, ani-3,
cyp-35B2, srw-107, fbxa-26, F20C5.6, mod-5, C44B12.3, Y73E7A.3, oac-39, gpa-14, fbxa-66, F44A6.3, mrrf-1, fbxc-23, C53A5.16, hpr-9, fbxa-77, E02H4.5, Y6D1A.1, npr-18, natc-3, K04F10.2, Y6G8.9, exo-3, F28H1.4, cdc-48.3,
R05G6.5, dhhc-8, F59H6.3, F11C7.6, cyp-25A4, neto-1, Y97E10AR.3, tbc-14, C32D5.10, C09E7.7, T04F3.3, Y105E8B.7, oxa-1, C02B8.6, seld-1, Y71G12B.10, ZK353.2, mrps-15, Y39B6A.37, C16C4.1, Y37D8A.25, fbxa-25, C44C10.11, Y6B3B.7, fbxb-40,
M01E5.2, Y119C1A.1, mlst-8, ears-2, C56E10.3, chaf-2, C25F9.2, grd-9, arrd-11, R09H10.2, K07F5.14, Y45F10D.6, oac-30, Y37F4.7, nlp-19, Y71F9AM.8, marc-1, clec-33, fbxa-27, Y6E2A.4, srh-195, R12C12.7, C29F9.8, faxc-2, T16H12.3,
F49H12.4, T20G5.9, F48A9.2, ZC196.4, Y54G2A.19, arrd-22, F19C6.3, nep-21, lact-6, F45E1.5, nhr-12, nssp-90, lgc-19, B0280.9, B0207.6, rev-3, F23D12.3, gst-3, F36H5.10, best-5, Y6E2A.5, Y55F3BL.4, arrd-12, gap-3, B0563.9,
F10E9.1, fbxa-94, srt-53, fbxc-2, F42G2.5, aman-3, ghi-1, B0198.3, ulp-3, fbxa-138, ZK822.10, C11E4.8, msp-33, spat-1, srh-39, C49C8.3, T16G12.7, spe-4, C01B4.6, Y71H2AL.2, Y58A7A.3, C34B4.3, C14F11.4, F09E5.10, C06E4.8,
B0507.6, F02A9.1, Y59A8B.8, Y17D7C.6, Y37H9A.1, ints-9, F48G7.13, F22G12.4, T01H3.2, ZK688.7, C49C3.15, nspg-7.2, F56D2.5, srj-10, appg-1, cest-1.1, taf-11.1, C26B2.7, C07H6.9, T25B9.12, ooc-3, T11G6.2, atad-3, alkb-8, hrg-5,
chil-24, ZK1240.1, F46E10.18, T23B3.6, Y39G8B.1, Y71G12B.13, xpb-1, C29A12.6, srz-3, ksr-2, AC8.7, let-391, dhps-1, F21F8.5, hsp-12.3, btb-13, nhr-140, W09B6.4, ppfr-2, F58B4.6, sas-4, gtf-2H3, nhr-107, K11D2.1, F59B2.9,
dnj-25, cids-1, F52B11.5, fbxa-63, col-83, mdt-20, ins-23, slc-30A5, spdl-1, K02E2.7, Y34D9A.3, col-86, pnpt-1, F56C11.3, K02E7.10, ccm-2, npp-24, cutl-14, srw-9, C26B9.6, Y22D7AL.6, Y54E10A.11, Y38C1BA.1, figl-1, gly-9,
C49A9.1, F11E6.11, Y43F8C.6, C33E10.8, F54D10.5, T22D1.17, ekl-5, ftr-1, Y50D4A.5, F26A3.7, F56C4.1, K04A8.20, abhd-5.1, Y41D4A.6, B0228.6, Y102E9.5, arrd-3, twk-1, nol-10, K05F6.10, R07D5.2, toc-1, K08F9.4, C18G1.1, Y54E10BL.3,
ZK637.4, tsp-17, piga-1, Y45F3A.8, dbd-10, C03C10.5, M01B2.13, Y52B11A.12, C06E1.1, ugt-15, Y45F3A.9, fdps-1, F59G1.4, C47G2.8, mam-8, T20B12.3, tbcc-1, T25B6.6, W04B5.6, slc-36.3, F08G12.5, Y66D12A.6, pals-34, gtnt-5, supr-1,
E01G6.1, fbxa-165, C46C2.6, F25H8.2, F28D1.6, emg-1, F59D12.5, tbc-1, Y92H12BR.2, C04E6.7, F16C3.4, B0511.2, Y51H7C.9, fbxc-8, H08M01.1, K08H10.10, rpc-1, F59A3.2, H10D18.6, K10H10.7, mdt-17, ZK185.1, W09C3.4, M57.1, F55F8.3,
acr-11, B0035.21, C32D5.7, npr-30, mbd-2, nsph-1.2, unc-84, kxd-1, K10G6.9, apc-10, F28F8.7, arrd-20, gcy-27, Y66D12A.24, C44C10.5, ZK856.14, gna-2, F55A3.2, rpc-2, islo-1, rpn-6.2, ZK154.5, scl-11, F41F3.1, R12C12.8,
ugt-64, rgs-10, skr-7, fbxc-5, ven-1, F40F12.9, abhd-14, ubc-8, F48B9.8, rom-2, D1022.3, T26H5.8, C54F6.17, him-8, R06C7.6, F46H5.4, ulp-1, sri-17, fbxa-78, Y102A11A.9, Y119C1B.1, M04F3.2, Y57E12B.11, VB0393L.2, clc-27,
fbxa-90, nfs-1, tdpo-1, Y57A10A.13, vps-39, twk-10, F13H10.9, F58H1.5, C08F11.3, chil-19, F16H6.9, gpx-2, wdr-5.3, degl-2, C04H5.1, spe-5, strt-7, ZC239.22, srw-33, glb-26, trf-2, F36G3.3, clec-55, lido-1, R11H6.5,
nspe-7, F35E8.13, pals-13, C48D1.1, Y75B12B.3, tag-267, Y87G2A.16, coq-5, tsp-20, Y65B4A.4, ugtp-1, F33G12.3, F54H12.7, set-22, D1007.15, rde-3, F11A5.18, fbxb-72, pgap-3, K09F6.7, F55H2.7, C08D8.7, F28B12.1, T07F12.1, F13H8.12,
M02D8.3, str-121, eco-1, K07E3.2, C31H5.1, Y47G6A.22, nssp-16, B0024.3, fbxa-185, clec-40, pals-15, F21C10.17, enu-3.1, M02D8.5, R10E8.6, C53A3.1, F34D10.3, mnat-1, F53F4.12, nssp-59, trm-61A, T21B4.15, Y75B8A.32, uso-1, fbxa-13,
H40L08.1, T01H3.5, R12B2.2, ccct-1, Y102E9.6, T11F9.1, K09E9.3, F49C12.15, R10D12.1, R11G1.2, pei-2, syp-2, ash-2, C47E8.11, Y56A3A.31, K02G10.15, M03A8.3, mrpl-13, C06E4.3, K01B6.4, clec-75, cutl-24, R02E12.5, exp-1, flp-25,
F38E11.9, prmt-7, F32D8.4, fbxc-54, C04G6.4, F55A4.7, grdn-1, F48E8.8, R05H10.7, fbxb-8, svct-1, Y32H12A.6, K02E11.4, C54C8.12, T27F6.7, C27C12.1, F58A4.6, C46A5.4, F09F9.3, rec-1, R05H11.1, C54G4.9, F46B6.9, T22G5.3, T22B7.7,
C47F8.1, F53F8.3, Y53C12A.11, C27A2.8, Y1B5A.1, clec-153, F02E9.10, C53A5.17, F14H3.4, Y94A7B.11, homt-1, C08E8.5, fbxc-7, dars-2, algn-9, W01B6.3, Y56A3A.30, C08F1.8, set-33, T19D7.5, F21C3.7, egl-26, hus-1, F15B9.6, mth-2,
D2005.1, F44A6.4, F42C5.3, rib-1, C24A3.9, K07D4.5, C06C3.3, F45F2.11, Y23H5A.8, lin-15B, gcc-1, Y81G3A.1, F23C8.14, C17H11.1, C05D12.2, W07B8.4, tpk-1, T09F3.5, F19B2.6, Y54G2A.57, F16B12.4, Y116A8C.27, hpo-13, mlh-1, F37C12.21,
exo-1, ncbp-1, R10E12.2, pals-37, gcl-1, C46C2.7, tra-2, fbxc-4, clec-13, C33D9.13, JC8.7, fbxa-127, spp-31, F54C1.8, kcnl-3, C04A2.15, ceh-89, ttx-1, rfth-1, gpx-6, csn-3, dcs-1, T20F5.5, tag-89, Y43F8B.24,
eif-2Balpha, ZK632.14, ZC581.9, F23F12.13, F57F4.2, vkmt-1, H40L08.3, spe-38, F25H9.2, C50D2.10, C27B7.2, clec-70, fbxa-104, F20B6.4, npp-23, D2023.3, fbxa-108, T26H5.11, trmt-6, K01G5.10, nars-2, F58E2.4, C50F4.4, F42C5.4, R12B2.7,
srh-48, Y38F1A.2, nepr-1, AC8.4, B0507.7, C25H3.17, Y71F9AL.8, Y50D4A.10, C13C4.6, B0303.7, zak-1, F32H5.4, srg-48, fbxa-199, clec-172, Y70C5A.4, tag-314, irld-21, lbp-4, epg-7, acl-6, C13B9.2, fbxa-92, F44D12.19, hbs-1,
knl-2, F13G3.6, EGAP2.2, F26G1.1, M110.3, eif-2Bbeta, Y94H6A.3, fbxa-151, algn-6, F08A8.5, ZC308.4, W10D9.3, oig-5, Y69H2.10, F40B5.2, ZK1240.8, nstp-5, F10D11.2, lido-7, W06E11.1

Genes expressed here: enriched, WBPaper00050990; WBPaper00061340 (7):
cyp-44A1, F17A9.5, F59F5.3, R10E9.3, srh-25, T13A10.1, Y53G8B.1

Genes expressed here: enriched, WBPaper00050990; WBPaper00051039 (45):
- acox-1.3 (Acyl-coenzyme A oxidase acox-1.3)
- B0244.10 (G_PROTEIN_RECEP_F1_2 domain-containing protein;Putative G-protein coupled receptor B0244.10)
- B0244.5 (Putative G-protein coupled receptor B0244.5)
- B0244.6 (Putative G-protein coupled receptor-like protein B0244.6)
- C01B9.1 (DUF38 domain-containing protein)
- C03A7.13 (glucuronosyltransferase)
- C05D12.4 (Coiled-coil domain-containing protein 172)
- C25F9.5 (SNF2 N-terminal domain-containing protein)
- C44H9.6 (DUF19 domain-containing protein)
- C49A9.4 (Cadherin domain-containing protein)
- ceeh-2 (Epoxide hydrolase 2)
- cest-9.2 (Carboxylic ester hydrolase)
- clec-225 (C-type lectin domain-containing protein)
- cyp-33E2 (CYtochrome P450 family)
- D1054.5 (CBS domain-containing protein)
- E02C12.8 (DUF3987 domain-containing protein;Integrase)
- enpp-1 (Ectonucleotide pyrophosphatase/phosphodiesterase C27A7.1;NUC domain-containing protein)
- F01D5.8 (Serine aminopeptidase S33 domain-containing protein)
- F25B3.5 (uncharacterized protein)
- F31E9.3 (F-box domain-containing protein)
- F45D11.1 (pseudo)
- F54B11.11 (CUB-like domain-containing protein)
- fbxa-84 (F-box domain-containing protein)
- fpn-1.1 (Solute carrier family 40 member)
- K03A11.5 (uncharacterized protein)
- K07G5.5 (Cation efflux protein cytoplasmic domain-containing protein)
- K08F9.1 (Major facilitator superfamily (MFS) profile domain-containing protein)
- npr-28 (G-protein coupled receptors family 1 profile domain-containing protein)
- sqr-1 (G-protein coupled receptors family 1 profile domain-containing protein;Putative G-protein coupled receptor F59B2.13)
- srp-8 (Serpin domain-containing protein)
- str-7 (G protein-coupled receptor;Seven TM Receptor)
- T25B9.11 (DUF19 domain-containing protein)
- T25G12.1 (pseudo)
- tbc-18 (RUN and TBC1 domain-containing protein 3)
- ugt-26 (UDP-glucuronosyltransferase)
- ugt-30 (UDP-glucuronosyltransferase)
- ugt-6 (UDP-glucuronosyltransferase)
- ugt-65 (NADH dehydrogenase subunit 1;UDP-glucuronosyltransferase)
- ver-2 (pseudo)
- W02H3.1 (AbiV family abortive infection protein;DUF2959 domain-containing protein)
- W07A12.8 (DapB_N domain-containing protein)
- Y37E11AM.3 (3-dehydrosphinganine reductase;3-ketodihydrosphingosine reductase)
- Y39D8A.1 (UNC93-like protein MFSD11)
- Y57G11C.22 (PRKCA-binding protein)
- Y69A2AR.25 (DX domain-containing protein)

Genes expressed here: enriched, WBPaper00050990; WBPaper00065841 (5):
- clc-24 (Serpentine receptor class gamma)
- K08F9.3 (GH18 domain-containing protein)
- R09A1.3 (UPF0496 protein)
- T26H5.14 (Intraflagellar transport protein 43 homolog)
- Y54G2A.7 (C-type lectin domain-containing protein)

Genes expressed here: enriched, WBPaper00051039 (175):
21ur-15384, alh-8, arcp-1, asb-2, asm-3, atic-1, B0244.7, B0524.4, bam-2, bca-1, C06C3.11, C09E8.1, C14A6.10, C14H10.3, C23H3.9, C26C6.10, C26E1.2, C28G1.10, C28H8.14, C31C9.7, C35C5.10, C46F2.1, C49F5.8, C53B4.3, C53D5.5,
C55A6.12, ceeh-1, cept-1, cest-7, cld-1, clec-143, clec-170, clec-205, clip-1, crb-3, ctdh-1, ctl-1, cutl-18, cyp-13A2, cyp-33C3, cyp-33C4, dhs-4, dod-21, eef-1A.2, ent-6, eri-12, F08F1.4, F09F9.1, F10C2.3, F11D5.5,
F11D5.7, F13H10.8, F14D7.6, F17A9.4, F17H10.1, F19C6.4, F21F8.6, F26F12.3, F26G1.11, F31E9.11, F32D8.12, F35B12.10, F36H5.14, F40F8.5, F41C3.7, F44A6.5, F46H5.7, F47G9.4, F53F4.8, F55D12.2, F55H12.3, F56A4.3, F56D6.17, F57C2.5, F58B6.1,
fbxa-175, fbxa-180, fbxa-189, fbxa-99, fdgt-2, fut-8, gbh-2, gei-13, H25K10.1, hint-3, hum-6, iff-2, irld-53, K02E7.6, K02F2.11, K03A1.4, K04F10.1, K06A4.15, K07C11.8, K08C7.1, K09F6.6, K09F6.9, lact-1, lec-7, let-805,
lfi-1, linc-46, linc-8, linc-83, lips-14, M04C3.5, mec-19, nhr-125, nhr-14, nhr-142, nhr-144, nhr-146, oac-18, oac-5, oac-54, pcyt-1, pde-6, pmt-1, ptr-21, R07C12.2, R07E4.1, R08C7.12, R09D1.9, R10E8.10, R10E8.7,
ret-1, sams-1, sec-61.A, sel-15, sfxn-5, slc-25A10, slo-2, srh-70, T01C8.3, T03E6.8, T04B8.5, T09E11.11, T10B5.4, T18D3.9, T19D12.2, T28C6.8, tba-4, tns-1, ttr-45, unc-70, unk-1, ver-4, W03A5.8, W05B5.1, W05H9.3,
W06H8.5, W09G12.9, W10C8.5, Y20C6A.1, Y38H6C.23, Y39B6A.21, Y39E4B.6, Y40H7A.147, Y48C3A.5, Y51A2D.18, Y54E5A.8, Y54F10AM.6, Y67H2A.9, Y6G8.2, Y7A9C.1, Y82E9BL.18, ZC239.14, ZC266.1, ZC374.2, ZK1055.6, ZK1240.11, ZK1320.13, ZK154.4, ZK593.3, ZK896.3

Genes expressed here: enriched, WBPaper00051039; WBPaper00065841 (10):
aagr-1, C34H4.1, clec-47, F08A7.1, F41G3.18, gpa-17, linc-61, M04C3.1, txt-9, vit-4

Genes expressed here: enriched, WBPaper00051039; WBPaper00061340 (6):
comt-2, F21C10.9, K10D11.2, poml-3, spds-1, ttm-2

Genes expressed here: enriched, WBPaper00051245 (16):
wdr-12 tyms-1 C06E4.6 pbs-4 F10G7.5 ckb-1 gst-44 H11E01.3 tpxl-1 F10B5.2 spd-5 tdrd-3 pcn-1 oaz-1 ints-3 zig-11

Genes expressed here: enriched, WBPaper00061340 (40):
dao-4 cest-2.3 Y49F6B.9 nta-1 F49B2.7 T21E8.5 F22B7.9 gst-16 wht-7 cdr-7 ZK897.10 T10B5.8 C10C5.3 F36A2.3 W01A8.6 Y41D4B.14 C50F2.4 T21E8.6 Y116A8B.1 ugt-14 gba-3 ugt-13 rmd-2 end-1 cyp-13A1
fbxb-87 ugt-34 R11A5.3 E_BE45912.2 nhr-205 cest-6 T20B3.1 ugt-11 F55H12.4 nep-1 cnc-10 acp-6 Y57G11C.1131 dmsr-6 Y37A1A.3

Genes expressed here: enriched, WBPaper00061651 (4):
atp-6, ctc-2, eef-1B.1, rrn-3.1

Genes expressed here: enriched, WBPaper00065841 (25):
- C25F9.11 (PH domain-containing protein)
- T15B7.1 (Fibrinogen C-terminal domain-containing protein)
- C18D4.12 (uncharacterized protein)
- pho-11 (Putative acid phosphatase 11)
- F55C12.19 (Activin_recp domain-containing protein)
- F53A9.7 (Threonine dehydratase)
- try-9 (Peptidase S1 domain-containing protein)
- linc-64 (ncRNA)
- clec-74 (C-type lectin domain-containing protein)
- Y37H2C.1 (pseudo)
- C34B7.1 (UPAR/Ly6 domain-containing protein)
- F47B8.4 (Glutaredoxin domain-containing protein)
- K08D8.12 (LITAF domain-containing protein;RNA-binding protein)
- ifa-4 (Intermediate filament protein ifa-4)
- srg-31 (Serpentine receptor class gamma-31)
- lim-8 (PDZ domain-containing protein)
- T28F3.8 (EGF-like domain-containing protein)
- W07G1.25 (ncRNA)
- F14D2.19 (USP domain-containing protein)
- clec-82 (C-type lectin domain-containing protein)
- Y65B4BR.1 (Lipase_GDSL domain-containing protein)
- linc-40 (ncRNA)
- C15H9.11 (UPAR/Ly6 domain-containing protein)
- K09C8.7 (uncharacterized protein)
- T10C6.15 (F-box domain-containing protein)

Genes expressed here: partial, WBPaper00006525 (16):
- slc-5A12 (Sodium-dependent multivitamin transporter)
- Y105E8A.1 (Glutaredoxin domain-containing protein)
- grd-13 (GRounDhog (hedgehog-like family))
- fmo-4 (Flavin-containing monooxygenase)
- rpn-2 (26S proteasome non-ATPase regulatory subunit 1)
- snt-4 (C2 domain-containing protein)
- svh-5 (ETS domain-containing protein;Ets-domain protein)
- Y57G11C.20 (MSP domain-containing protein)
- haf-2 (ABC-type antigen peptide transporter)
- wht-6 (ABC transporter domain-containing protein)
- F10E9.11 (rRNA-processing protein FYV7)
- pqn-82 (Prion-like-(Q/N-rich)-domain-bearing protein)
- srx-47 (G-protein coupled receptors family 1 profile domain-containing protein)
- C45G9.11 (uncharacterized protein)
- eya-1 (Protein phosphatase eya-1)
- mtss-1 (Single-stranded DNA-binding protein, mitochondrial)

Genes expressed here: partial, WBPaper00029055 (28):
- aptf-3 (Transcription factor AP-2 C-terminal domain-containing protein)
- ast-1 (Transcription factor ast-1)
- blos-1 (Biogenesis of lysosome-related organelles complex 1 subunit 1)
- C27D8.4 (NAD-dependent epimerase/dehydratase domain-containing protein)
- ceh-32 (Homeobox protein ceh-32)
- ceh-85 (pseudo)
- dmd-10 (Doublesex- and mab-3-related transcription factor dmd-10)
- dmd-9 (DM domain-containing protein)
- egl-5 (Homeobox protein egl-5)
- F10C2.7 (Major facilitator superfamily (MFS) profile domain-containing protein)
- fan-1 (Fanconi-associated nuclease;Fanconi-associated nuclease 1 homolog)
- K09H9.7 (C2H2-type domain-containing protein)
- med-1 (GATA-type domain-containing protein)
- mnm-2 (Zinc finger protein mnm-2)
- nhr-228 (NR LBD domain-containing protein)
- nhr-51 (Nuclear hormone receptor family member nhr-51)
- nhr-54 (Nuclear hormone receptor family member nhr-54)
- nhr-67 (Nuclear hormone receptor family member nhr-67)
- npax-3 (Paired domain-containing protein)
- npr-21 (G-protein coupled receptors family 1 profile domain-containing protein)
- oma-1 (CCCH-type zinc finger protein oma-1)
- T08B2.11 (HUN domain-containing protein)
- tag-68 (Mothers against decapentaplegic homolog)
- tbx-8 (T-box transcription factor tbx-8)
- Y116A8C.19 (C3H1-type domain-containing protein)
- ZK177.3 (C2H2-type domain-containing protein)
- ztf-17 (Zinc finger transcription factor family protein 17)
- ztf-25 (C2H2-type domain-containing protein)

Genes expressed here: partial, WBPaper00042184 (11):
- ins-13 (INSulin related)
- ins-37 (INSulin related)
- ins-28 (INSulin related)
- ins-32 (INSulin related)
- ins-16 (INSulin related)
- ins-15 (INSulin related)
- ins-36 (INSulin related)
- ins-21 (putative insulin-like peptide alpha-type 1)
- ins-10 (INSulin related)
- ins-30 (INSulin related)
- ins-34 (INSulin related)

Genes expressed here: partial, WBPaper00053510 (6):
srg-39 srj-13 srx-10 srz-1 str-236 str-247

Identifier: WBbt:0005772
Parent terms: is a organ; part of digestive tract; part of alimentary system
Child terms with annotated genes: intestinal lumen (1); intestinal cell (612); intestinal muscle (930)
